Set: 18435859-Table2
Species: Homo sapiens
Database: Harmonizome dataset GeneSigDB Published Gene Signatures
Study: PMID:18435859
Link: http://genesigdb.org/genesigdb/signaturedetail.jsp?signatureId=18435859-Table2
Set type: PubMedID
Association: gene-PubMedID associations by PubMedID of publication reporting gene signature
Measurement: association by data aggregation

Genes (53):
- ACTA2 (actin alpha 2, smooth muscle)
- ADAM12 (ADAM metallopeptidase domain 12)
- ADAM19 (ADAM metallopeptidase domain 19)
- ADAMTS1 (ADAM metallopeptidase with thrombospondin type 1 motif 1)
- AK1 (adenylate kinase 1)
- APBB2 (amyloid beta precursor protein binding family B member 2)
- C3 (complement C3)
- CALD1 (caldesmon 1)
- CCN2 (cellular communication network factor 2)
- CCN4 (cellular communication network factor 4)
- CCN5 (cellular communication network factor 5)
- CLIC4 (CLIC family member 4)
- CNN1 (calponin 1)
- COL1A1 (collagen type I alpha 1 chain)
- COL3A1 (collagen type III alpha 1 chain)
- COL5A1 (collagen type V alpha 1 chain)
- COL6A1 (collagen type VI alpha 1 chain)
- DKK3 (dickkopf Wnt signaling pathway inhibitor 3)
- EGFR (epidermal growth factor receptor)
- EPSTI1 (epithelial stromal interaction 1)
- ERBB2 (erb-b2 receptor tyrosine kinase 2)
- ERBB3 (erb-b2 receptor tyrosine kinase 3)
- FBN1 (fibrillin 1)
- FZD1 (frizzled class receptor 1)
- FZD2 (frizzled class receptor 2)
- HAS2 (hyaluronan synthase 2)
- IGFBP7 (insulin like growth factor binding protein 7)
- IGSF5 (immunoglobulin superfamily member 5)
- ITGA2 (integrin subunit alpha 2)
- ITGA3 (integrin subunit alpha 3)
- ITGA4 (integrin subunit alpha 4)
- ITGA5 (integrin subunit alpha 5)
- ITGA7 (integrin subunit alpha 7)
- ITGA9 (integrin subunit alpha 9)
- ITGB4 (integrin subunit beta 4)
- ITGB6 (integrin subunit beta 6)
- JAM2 (junctional adhesion molecule 2)
- JAM3 (junctional adhesion molecule 3)
- KRT15 (keratin 15)
- KRT19 (keratin 19)
- MMP11 (matrix metallopeptidase 11)
- MMP19 (matrix metallopeptidase 19)
- MMP2 (matrix metallopeptidase 2)
- MMP23B (matrix metallopeptidase 23B)
- PMP22 (peripheral myelin protein 22)
- RGS10 (regulator of G protein signaling 10)
- SMC4 (structural maintenance of chromosomes 4)
- SPARC (secreted protein acidic and cysteine rich)
- TGFB3 (transforming growth factor beta 3)
- TGFBI (transforming growth factor beta induced)
- TMSB4X (thymosin beta 4 X-linked)
- VIM (vimentin)
- WNT5A (Wnt family member 5A)
